positive regulation of protein localization to cell surface
Homo sapiens, miEAA, miRPathDB GO Biological process mature

microRNAs (2):
- hsa-miR-184
- hsa-miR-22-3p
